Organism: Homo sapiens
Source: miEAA, NPInter mature

microRNAs (26):
- hsa-miR-4294
- hsa-miR-196a-3p
- hsa-miR-892b
- hsa-miR-3198
- hsa-miR-891b
- hsa-miR-9-3p
- hsa-miR-3157-5p
- hsa-miR-4297
- hsa-miR-3192-5p
- hsa-miR-182-3p
- hsa-miR-320e
- hsa-miR-767-3p
- hsa-miR-577
- hsa-miR-610
- hsa-miR-3189-3p
- hsa-miR-433-3p
- hsa-miR-29b-2-5p
- hsa-miR-3153
- hsa-miR-602
- hsa-miR-1183
- hsa-miR-2110
- hsa-miR-1305
- hsa-miR-4309
- hsa-miR-532-3p
- hsa-miR-105-3p
- hsa-miR-4316

microRNA set: DUSP22
